# ACTH-independent Macronodular Adrenal Hyperplasia 3

Organism: Homo sapiens
Source: Rat Genome Database disease ontology annotations
Evidence codes: IAGP association of genotype and phenotype

ACTH-independent macronodular adrenal hyperplasia caused by heterozygous mutation in the KDM1A gene on chromosome 1p36.

Genes annotated directly (1):
- KDM1A (lysine demethylase 1A): IAGP from ClinVar; IAGP from OMIM; IAGP from ClinVar PMID:17576681; 2 more

Identifier: DOID:9009212
Synonyms: AIMAH3; CUSHING SYNDROME, FOOD-DEPENDENT; FDCS
Parent terms: is a ACTH-independent macronodular adrenal hyperplasia
